GO term: nuclear membrane
Species: Gallus gallus
Database: Gene Ontology annotations
Description: Either of the lipid bilayers that surround the nucleus and form the nuclear envelope; excludes the intermembrane space.
Identifier: GO:0031965
Parent terms: is a organelle membrane; part of nuclear envelope
Child terms with annotated genes: nuclear inner membrane (40); nuclear outer membrane (15)
Aspect: cellular component
Evidence codes: IBA biological aspect of ancestor; IDA direct assay; IEA electronic annotation; ISS sequence or structural similarity

Genes annotated directly (9):
- KPNA2 (karyopherin subunit alpha 2): is active in, IEA
- AKAP6 (A-kinase anchoring protein 6): is active in, IBA | located in, IEA
- MACO1 (macoilin 1): is active in, IBA | located in, IEA
- OSBPL7 (oxysterol binding protein like 7): is active in, IBA
- A0A8V0ZMC9: is active in, IEA
- DISP3 (dispatched RND transporter family member 3): located in, IDA PMID:19179482; IEA
- TMEM18 (transmembrane protein 18): is active in, IBA | located in, IEA; ISS
- TMEM201 (transmembrane protein 201): is active in, IBA
- OSBPL6 (oxysterol binding protein like 6): is active in, IBA | located in, IEA

Genes annotated directly: located in, IEA (121):
- LOC107055859 (SUN domain-containing protein 3-like)
- ALOX5AP (arachidonate 5-lipoxygenase activating protein)
- ADRA1D (adrenoceptor alpha 1D)
- RRP12 (ribosomal RNA processing 12 homolog)
- NUP54 (nucleoporin 54)
- NUP155 (nucleoporin 155)
- DTX2 (deltex E3 ubiquitin ligase 2)
- NDC1 (NDC1 transmembrane nucleoporin)
- PRICKLE1 (prickle planar cell polarity protein 1)
- LOC776146 (SUN domain-containing protein 3-like)
- A0A8V0Z6Z5
- LOC101751416 (uncharacterized LOC101751416)
- LOC107055873 (SUN domain-containing protein 3-like)
- TMC6 (transmembrane channel like 6)
- NUP107 (nucleoporin 107)
- LYPLA1 (lysophospholipase 1)
- A0A8V0XJN8
- A0A8V0YSP1
- DNAJB12 (DnaJ heat shock protein family (Hsp40) member B12)
- ADRA1B (adrenoceptor alpha 1B)
- MYORG (myogenesis regulating glycosidase)
- NUP93 (nucleoporin 93)
- GCH1 (GTP cyclohydrolase 1)
- AHCTF1 (AT-hook containing transcription factor 1)
- NUP205 (nucleoporin 205)
- MKL1 (megakaryoblastic leukemia (translocation) 1)
- SLC30A1 (solute carrier family 30 member 1)
- LOC121109782 (SUN domain-containing protein 3-like)
- PSEN1 (presenilin 1)
- KLHDC2 (kelch domain containing 2)
- HABP4 (hyaluronan binding protein 4)
- AMBP (alpha-1-microglobulin/bikunin precursor)
- NR4A1 (nuclear receptor subfamily 4 group A member 1)
- CANX (calnexin)
- NUP42 (nucleoporin 42)
- MAD2L1BP (MAD2L1 binding protein)
- SUN2 (Sad1 and UNC84 domain containing 2)
- NUP210 (nucleoporin 210)
- SMOX (spermine oxidase)
- A0A8V0XMZ4
- KDR (kinase insert domain receptor)
- TPR (translocated promoter region, nuclear basket protein)
- SYNE3 (spectrin repeat containing nuclear envelope family member)
- SETBP1 (SET binding protein 1)
- INPP4A (inositol polyphosphate-4-phosphatase type I A)
- STX1A (syntaxin 1A)
- LMNB1 (lamin B1)
- PHF11 (PHD finger protein 11)
- LOC121109925 (SUN domain-containing protein 3-like)
- LOC107050168 (SUN domain-containing protein 3-like)
- LOC417192
- NUP210L (nucleoporin 210 like)
- SHISA5 (shisa family member 5)
- NUP133 (nucleoporin 133)
- SUN1 (Sad1 and UNC84 domain containing 1)
- BCL2L1 (BCL2 like 1)
- TMEM53 (transmembrane protein 53)
- AAAS (aladin WD repeat nucleoporin)
- TNRC18 (trinucleotide repeat containing 18)
- RBM15 (RNA binding motif protein 15)
- PTGDS (prostaglandin D2 synthase 21kDa (brain))
- MCM3AP (minichromosome maintenance complex component 3 associated protein)
- TOR1AIP1 (torsin A interacting protein 1)
- LOC769743 (SUN domain-containing protein 3-like)
- GCHFR (GTP cyclohydrolase I feedback regulator)
- DHX37 (DEAH-box helicase 37)
- TMEM168 (transmembrane protein 168)
- TOR1A (torsin family 1 member A)
- CPNE1 (copine 1)
- RIF1 (replication timing regulatory factor 1)
- CERS2 (ceramide synthase 2)
- LTC4SL (leukotriene C4 synthase)
- CNEP1R1 (CTD nuclear envelope phosphatase 1 regulatory subunit 1)
- TAF3 (TATA-box binding protein associated factor 3)
- TMEM97 (transmembrane protein 97)
- ERBIN (erbb2 interacting protein)
- DNAJB2 (DnaJ heat shock protein family (Hsp40) member B2)
- NUP62CL (nucleoporin 62 C-terminal like)
- TBC1D20 (TBC1 domain family member 20)
- GTF3C3 (general transcription factor IIIC subunit 3)
- LOC776067 (E3 SUMO-protein ligase RanBP2-like)
- GLE1 (GLE1 RNA export mediator)
- A0A8V0ZDX1
- LEMD3 (LEM domain containing 3)
- RAB33A (RAB33A, member RAS oncogene family)
- RNF6 (ring finger protein 6)
- ZC3HC1 (zinc finger C3HC-type containing 1)
- AQP1 (aquaporin 1)
- LBR (lamin B receptor)
- MINDY3 (MINDY lysine 48 deubiquitinase 3)
- GRK5 (G protein-coupled receptor kinase 5)
- RANGAP1 (Ran GTPase activating protein 1)
- PLRG1 (pleiotropic regulator 1)
- ZBED1 (zinc finger BED-type containing 1)
- OSBPL8 (oxysterol binding protein like 8)
- LEMD2 (LEM domain containing 2)
- NUP153 (nucleoporin 153)
- TXLNG (taxilin gamma)
- A0A8V0ZNS2
- NUP35 (nucleoporin 35)
- TMPO (thymopoietin)
- PLCB1 (phospholipase C beta 1)
- TET1 (tet methylcytosine dioxygenase 1)
- EGFR (epidermal growth factor receptor)
- CASC3 (cancer susceptibility candidate 3)
- RTEL1 (regulator of telomere elongation helicase 1)
- CUEDC2 (CUE domain containing 2)
- FZR1 (fizzy/cell division cycle 20 related 1)
- IPO5 (importin 5)
- A0A8V0XSA0
- NUP85 (nucleoporin 85)
- NUP98 (nucleoporin 98)
- SDCBP (syndecan binding protein)
- AK9 (adenylate kinase 9)
- LMNB2 (lamin B2)
- NUP50 (nucleoporin 50)
- CEMIP (cell migration inducing hyaluronan binding protein)
- SORT1 (sortilin 1)
- CLK1 (CDC like kinase 1)
- OSBPL3 (oxysterol binding protein like 3)
- ALOX5 (arachidonate 5-lipoxygenase)

Genes annotated directly: located in, IEA; ISS (4):
CEPT1, MYO6, NOC4L, TMEM38A

Genes annotated directly: located in, ISS; IEA (5):
BCL2 CCND2 INTS2 SPAST SUMO1

Further genes annotated to more specific terms (31):
- PSEN2 (presenilin 2)
- SIGMAR1 (sigma non-opioid intracellular receptor 1)
- LTC4S (leukotriene C4 synthase)
- LOC121112056 (sperm-associated antigen 4 protein-like)
- NAV3 (neuron navigator 3)
- GHRHR (growth hormone releasing hormone receptor)
- SIRT1 (sirtuin 1)
- NEMP1 (nuclear envelope integral membrane protein 1)
- ITPRIP (inositol 1,4,5-trisphosphate receptor interacting protein)
- WNT3A (Wnt family member 3A)
- NEMP2 (nuclear envelope integral membrane protein 2)
- TERB1 (telomere repeat binding bouquet formation protein 1)
- SYNE2 (spectrin repeat containing nuclear envelope protein 2)
- DHCR7 (7-dehydrocholesterol reductase)
- TMEM120B (transmembrane protein 120B)
- TMEM120A (transmembrane protein 120A)
- RNF13 (ring finger protein 13)
- A0A8V0XFG4
- TMX4 (thioredoxin related transmembrane protein 4)
- LOC121108352 (sperm-associated antigen 4 protein-like)
- UNC50 (unc-50 inner nuclear membrane RNA binding protein)
- TMEM43 (transmembrane protein 43)
- ITPR1 (inositol 1,4,5-trisphosphate receptor type 1)
- SLC22A3 (solute carrier family 22 member 3)
- LOC121106505 (sperm-associated antigen 4 protein-like)
- ATP1B4 (ATPase Na+/K+ transporting family member beta 4)
- MAJIN (membrane anchored junction protein)
- CPTP (ceramide-1-phosphate transfer protein)
- LOC101750973 (SUN domain-containing protein 3-like)
- ERN1 (endoplasmic reticulum to nucleus signaling 1)
- LOC770405 (SUN domain-containing protein 3-like)
